Organism: Homo sapiens
Source: DSigDB
Evidence: Therapeutic Target Database

Inhibitor (4):
- ADORA1 (adenosine A1 receptor)
- ADORA2A (adenosine A2a receptor)
- ADORA2B (adenosine A2b receptor)
- ADORA3 (adenosine A3 receptor)

Antagonist (1):
- ADORA1 (adenosine A1 receptor)

Compound: DPCPX
